Organism: Caenorhabditis elegans
Source: Alliance of Genome Resources curated wild-type expression

Genes expressed here (6):
- egl-18 (Putative transcription factor egl-18): (Nematoda Life Stage, in situ reporter) PMID:11532911
- elt-6 (Transcription factor elt-6): (Nematoda Life Stage, in situ reporter) PMID:11532911
- hlh-2 (Helix-loop-helix protein hlh-2): (Nematoda Life Stage, immunohistochemistry) PMID:9187144
- pes-1 (Forkhead box protein pes-1): (Nematoda Life Stage, in situ reporter) PMID:8162851
- pha-4 (Defective pharyngeal development protein 4): (Nematoda Life Stage, in situ reporter) PMID:18587405
- ref-1 (Regulator of fusion ref-1): (Nematoda Life Stage, in situ reporter) PMID:16376329

Structure: ABaraaapp
embryonic cell
Identifier: WBbt:0006189
Parent terms: is a embryonic cell
